Relations of Homo sapiens FMOD in curated interaction databases, through Pathway Commons

FMOD interacts with AHCTF1 (BioGRID) [PMID 33961781]; AURKB (BioGRID) [PMID 33961781]; BTBD1 (BioGRID) [PMID 25011449]; CCDC181 (BioGRID) [PMID 33961781]; CDK5RAP1 (BioGRID) [PMID 33961781]; CELSR1 (BioGRID) [PMID 33961781]; CFTR (IntAct) [PMID 35156780]; CHPF2 (BioGRID) [PMID 33961781]; CHRD (BioGRID) [PMID 33961781]; CHRNA5 (BioGRID) [PMID 33961781]; CTSF (BioGRID) [PMID 33961781]; CUL3 (BioGRID) [PMID 25011449]; EIF2AK3 (BioGRID) [PMID 33961781]; FBXO7 (BioGRID) [PMID 27503909]; GLT8D1 (BioGRID) [PMID 33961781]; IDUA (BioGRID) [PMID 33961781]; LRRC15 (IntAct/BioGRID) [PMID 28514442]; LRRC32 (BioGRID) [PMID 33961781]; METRN (BioGRID) [PMID 33961781]; METRNL (BioGRID) [PMID 33961781]; PIGT (BioGRID) [PMID 33961781]; PLXNA3 (BioGRID) [PMID 33961781]; POM121 (BioGRID) [PMID 33961781]; POM121C (BioGRID) [PMID 33961781]; PPOX (BioGRID) [PMID 33961781].
FMOD interacts with QSOX1 (BioGRID) [PMID 33961781]; S100A7A (BioGRID) [PMID 33961781]; SEMA3B (BioGRID) [PMID 33961781]; SEMA6B (BioGRID) [PMID 33961781]; SENP5 (BioGRID) [PMID 33961781]; SERPINB3 (BioGRID) [PMID 33961781]; SERPINB4 (BioGRID) [PMID 33961781]; SLC25A12 (BioGRID) [PMID 33961781]; SLC25A19 (BioGRID) [PMID 33961781]; STK11IP (BioGRID) [PMID 33961781]; SUGT1 (IntAct) [PMID 25036637]; TGFB1 (BioGRID/HPRD) [PMID 8093006]; TGFB2 (HPRD) [PMID 8093006]; TGFB3 (HPRD) [PMID 8093006]; TRMT2A (BioGRID) [PMID 33961781]; UGT8 (BioGRID) [PMID 33961781]; UTP4 (BioGRID) [PMID 33961781]; ZBTB32 (BioGRID) [PMID 25011449].